# PMC7924267-media-18.xlsx-up M5-feature

Organism: Homo sapiens
Source: Enrichr library Rummagene signatures
Set type: gene sets mined from supplementary tables of open-access papers
Resource: https://rummagene.com/

Labelled up (194):
ABCA1, ABCC5, ABHD12, ABLIM3, ADAP2, AHNAK, ANKH, AP1B1, AP2A2, APOE, ARHGAP22, ARL4C, ATF4, BCS1L, BNC2, BRCA2, C1QA, C1QB, CCDC40, CCL18, CCL2, CCL3, CCL3L1, CCL3L3, CD163,
CD84, CDC25B, CDIP1, CEBPD, CES2, CMKLR1, CPLANE1, CPM, CR1, CR1L, CSMD1, CTSB, CTSD, CTSL, CTSV, CTSZ, DHFR, DHFR2, DLL1, DNM1, DPP7, DUSP3, EML3, EPHB2, ETV5,
EYA2, F13A1, FAM20A, FCGBP, FCGRT, FGD6, FMN1, FOLR2, FOLR3, FPR2, FPR3, FRMD4A, FRMD4B, FTL, GRN, HBA1, HBA2, HBB, HBD, HECTD2, HEXD, HLA-DRA, HS3ST2, IDH1, IGSF21,
IL18, IL2RA, INO80D, ITGAD, ITSN1, KCNK6, KCNMA1, KIFC2, LGMN, LHFPL2, LILRA1, LILRA2, LILRA3, LILRA4, LILRA6, LILRB1, LILRB2, LILRB5, LINGO1, LPAR6, LRRC2, LYL1, LYPLA2, LYVE1, MAF,
MAFB, MAP3K14, MAP3K6, MARCKS, MBD3, MBD4, MERTK, MIB1, MPEG1, MPST, MRC1, MRO, MS4A6A, MS4A6E, MT-ATP6, MT-ATP8, MT-CO1, MT-CO2, MT-CO3, MT-CYB, MT-ND1, MT-ND2, MT-ND3, MT-ND4, MT-ND4L,
MT-ND5, MT-ND6, MTSS1, MYO7A, NCKAP5, NEURL2, NPL, NR1H3, NRP1, NRP2, NT5DC2, OLFML2B, PARP14, PBRM1, PDK4, PLTP, PLXND1, PRSS36, PSAP, RAP2B, RASGEF1B, RASL10A, RASSF4, RBPJ, RCN3,
RESF1, RHPN1, RNASE1, RNF135, SAT1, SCARB1, SCN9A, SDC3, SIAH2, SIGLEC1, SIGLEC10, SIGLEC11, SIGLEC16, SIGLEC24P, SIGLECL1, SLC18B1, SLC1A3, SLC26A3, SLC27A6, SLC30A10, SLC40A1, SLC9A9, SLCO2B1, SNX6, SNX8,
SORBS3, SPATA20, SPOUT1, SPRED1, STAB1, STARD13, STEAP1, STEAP1B, STON2, TBC1D16, TDRKH, TFAP2C, TGFBI, TMIGD3, TNS3, TPCN1, TPRG1, TSPAN33, TTYH3

Study: PMC7924267
